Artery - Tibial Female 40-49
Homo sapiens, Enrichr library GTEx Tissues V8 2023

Set type: genes expressed above or below average in a tissue or tissue sample
Resource: https://gtexportal.org/home/

Up-regulated or higher (100):
ARHGEF17, SMIM10, ADGRL3, RNF180, RHOB, PMEPA1, MOB2, JAK2, ACTA2, ZFHX3, SPOPL, WTIP, TGM2, SH3BGRL, TRABD2B, ENDOD1, MAP7D3, C12orf75, NKD1, TAGLN, KCNA5, COL14A1, SH3RF3, PLS3, SHOX2,
WDR1, PPP1R14A, ITPR1, CSPG4, MBNL1, JAG1, NTRK3, CHSY3, TNC, HEY2, RCAN2, MUSTN1, ALDH1B1, DACT3, MCAM, DSTN, MYBL1, ATL3, USP35, LPP, RASL12, CRLF1, UBA2, TBXA2R, TBX18,
ACTN4, CDH6, FOXC1, ITGA5, TMEM181, ROCK1, ROR1, RSU1, PLEKHG3, NTF3, CSRP2, TMEM47, HTR1B, CNTN4, SYTL2, TASP1, KCTD10, C11orf96, EFHD1, SORBS2, TLN1, TSC22D1, KCNAB1, SMAD7, PDK3,
CPED1, KLHL26, ADIRF, PRELP, SUSD5, NOTCH3, P2RX1, MSRB3, IGFBP7, AMIGO2, ADARB1, FOXC2, CRTC3, LMOD1, PRKG1, FHL5, COMP, ID2, CLIC4, RASSF3, C1QTNF7, COL18A1, SDK1, TOB2, TNS1
